Organism: Schizosaccharomyces pombe
Source: PomBase single-locus phenotype annotations

Genes whose perturbation gives this phenotype (4):
- wee1 (protein kinase Wee1): wee1+ (wild_type, Overexpression, microscopy) PMID:2186047
- cid12 (poly(A) polymerase Cid12): cid12delta (deletion, microscopy) PMID:16738311
- hcn1 (anaphase-promoting complex TPR lobe accessory factor subunit Hcn1/Apc12): hcn1-S48A (amino_acid_mutation, Not assayed or wild type, microscopy) PMID:16950791
- cbf11 (DNA-binding transcription factor, CBF1/Su(H)/LAG-1 family Cbf11): cbf11delta (deletion, microscopy) PMID:38780300

Further genes annotated to more specific terms (12):
- dis1 (TOG/XMAP215 microtubule plus end tracking polymerase Dis1)
- dlc1 (dynein light chain Dlc1)
- klp9 (kinesin-6 family microtubule motor protein Klp9)
- mal3 (microtubule-binding protein Mal3)
- klp5 (kinesin-8 family plus-end directed microtubule motor Klp5)
- ndc80 (protein Ndc80)
- atb2 (tubulin alpha 2)
- dnt1 (nucleolar protein Dnt1)
- clp1 (Cdc14 family protein phosphatase Clp1)
- dhc1 (dynein heavy chain, minus-end directed microtubule motor Dhc1)
- csi1 (protein Csi1)
- klp8 (kinesin-like protein Klp8)

Phenotype: increased duration of mitotic anaphase
A cellular process phenotype in which the duration of progression through anaphase of mitosis is longer than normal.
Identifier: FYPO:0000618
Synonyms: increased duration of anaphase during mitotic cell cycle; increased duration of mitotic anaphase during vegetative growth; increased duration of mitotic anaphase progression; prolonged mitotic anaphase
Parent terms: is a abnormal mitotic anaphase progression; is a increased duration of mitotic cell cycle phase
Child terms with annotated genes: increased duration of mitotic anaphase A (7); increased duration of mitotic anaphase B (6)
